proteinase-activated receptor activity
Macaca mulatta, Gene Ontology annotations

A G protein-coupled receptor activity that is activated by cleavage by a serine protease, exposing a tethered ligand corresponding to the new N-terminus, which binds to the receptor and activates it.

Identifier: GO:0001648
Synonyms: protease-activated receptor activity; proteinase activated receptor activity
Parent terms: is a G protein-coupled peptide receptor activity
Child terms with annotated genes: thrombin-activated receptor activity (4)
Aspect: molecular function
Evidence codes: IEA electronic annotation

Genes annotated directly (2):
- F2RL1 (F2R like trypsin receptor 1): enables, IEA
- F2RL2 (coagulation factor II thrombin receptor like 2): enables, IEA

Further genes annotated to more specific terms (2):
- F2R (coagulation factor II thrombin receptor)
- F2RL3 (F2R like thrombin or trypsin receptor 3)
